Organism: Homo sapiens
Source: TransmiR v3, literature

Activated microRNAs (1):
- hsa-mir-24-1: HepG2, Luciferase reporter assay; PMID 32770671

Transcription factor: ZHX2 (zinc fingers and homeoboxes 2)
